CD8+ T cell, large intestine
Homo sapiens, Human Reference Atlas ASCT+B tables

Located in: gut associated lymphoid tissue (GALT)/Isolated lymphoid follicles (ILF); gut associated lymphoid tissue (GALT)/lamina propria
Organ: large intestine
References: PMID:32160523 PMCID:PMC7155934; https://doi.org/10.1016/j.immuni.2020.02.001; PMID:24997029; https://doi.org/10.1007/978-1-4939-0897-4_3

Gene markers (6):
CD7, CD2, CD3, CD5, CD3-TCR, CD8A

Protein markers (6):
CD7, CD3, CD8A, TCR alpha/beta, CD5, CD2
